# Dynactin complex (DYNA-C)

Organism: Drosophila melanogaster
Source: FlyBase gene groups

Members (11):
Arp1, Arp10, cpa, cpb, DCTN1-p150, DCTN2-p50, DCTN3-p24, DCTN4-p62, DCTN5-p25, DCTN6-p27, Dred

Identifier: FBgg0000376
